# abnormal cerebellum morphology

Organism: Mus musculus
Source: Mouse Genome Informatics, Mammalian Phenotype annotations of single-gene genotypes

any structural anomaly of the part of the metencephalon that lies in the posterior cranial fossa dorsal to the pons and medulla that is concerned with the coordination of movement and learning of motor skills

Genes whose perturbation gives this phenotype (118):
- Cntn1 (contactin 1): Cntn1<tm1Brns>/Cntn1<tm1Brns> PMID:10595523
- hy1 (hydrocephalus 1): hy1/hy1
- Il17rd (interleukin 17 receptor D): Il17rd<Gt(KST223)Byg>/Il17rd<Gt(KST223)Byg> PMID:17442811; Il17rd<Gt(KST223)Byg>/Il17rd<+> PMID:17442811
- Ca8 (carbonic anhydrase 8): Car8<wdl>/Car8<wdl> PMID:26586559
- Rere (arginine glutamic acid dipeptide (RE) repeats): Rere<eyes3>/Rere<om> PMID:23451234
- Cacna2d2 (calcium channel, voltage-dependent, alpha 2/delta subunit 2): Cacna2d2<tm1Svi>/Cacna2d2<tm1Svi> PMID:15331424; Cacna2d2<du-2J>/Cacna2d2<du-2J> PMID:17135419
- Ctnna2 (catenin alpha 2): Ctnna2<tm1Mta>/Ctnna2<tm1Mta> PMID:12123610
- Nipbl (NIPBL cohesin loading factor): Nipbl<Gt(RRS564)Byg>/Nipbl<+> PMID:19763162
- Mecp2 (methyl CpG binding protein 2): Mecp2<tm1Vnar>/Y PMID:20163734; Mecp2<tm1.1Vnar>/Mecp2<tm1.1Vnar>
- Ppargc1a (peroxisome proliferative activated receptor, gamma, coactivator 1 alpha): Ppargc1a<tm1Dpk>/Ppargc1a<tm1Dpk> PMID:15760270
- Prkab1 (protein kinase, AMP-activated, beta 1 non-catalytic subunit): Prkab1<Gt(RRR454)Byg>/Prkab1<Gt(RRR454)Byg> PMID:19217427
- Sptbn4 (spectrin beta, non-erythrocytic 4): Sptbn4<tm1Msol>/Sptbn4<tm1Msol> PMID:15381686
- Cadps2 (Ca2+-dependent activator protein for secretion 2): Cadps2<tm1Tfr>/Cadps2<tm1Tfr> PMID:17344385
- Glb1 (galactosidase, beta 1): Glb1<tm1Adz>/Glb1<tm1Adz> PMID:15687347
- Gbx2 (gastrulation brain homeobox 2): Gbx2<tm1.1Mrt>/Gbx2<tm1.1Mrt> PMID:15996652
- Pomk (protein-O-mannose kinase): Pomk<Gt(OST243203)Lex>/Pomk<Gt(OST243203)Lex> PMID:21746835
- Sox11 (SRY (sex determining region Y)-box 11): Sox11<tm1.2Llei>/Sox11<tm1.2Llei> PMID:23483698
- Pura (purine rich element binding protein A): Pura<tm1Kkh>/Pura<tm1Kkh> PMID:12972605
- Zdhhc13 (zinc finger, DHHC domain containing 13): Zdhhc13<Gt(AC0492)Wtsi>/Zdhhc13<Gt(AC0492)Wtsi> PMID:23077216
- Zfp423 (zinc finger protein 423): Zfp423<tm1.2Ngc>/Zfp423<tm1.2Ngc> PMID:16943432; Zfp423<nur12>/Zfp423<nur12> PMID:17151198; Zfp423<tm1Reed>/Zfp423<tm1Reed> PMID:17521568
- Ocln (occludin): Ocln<tm2Sts>/Ocln<tm2Sts> PMID:11102513; Ocln<tm1Sts>/Ocln<tm1Sts> PMID:11102513
- Sod2 (superoxide dismutase 2, mitochondrial): Sod2<tm1Cje>/Sod2<tm1Cje> PMID:9462746
- Cstb (cystatin B): Cstb<tm1Rm>/Cstb<tm1Rm> PMID:12934064
- Pitpna (phosphatidylinositol transfer protein, alpha): Pitpna<tm1Vab>/Pitpna<tm1Vab> PMID:12788952; Pitpna<Gt(OST1152)Lex>/Pitpna<Gt(OST1152)Lex> PMID:12788952; Pitpna<vb>/Pitpna<vb> PMID:7139332
- Scyl1 (SCY1-like 1 (S. cerevisiae)): Scyl1<mdf>/Scyl1<mdf> PMID:17571074
- Acp2 (acid phosphatase 2, lysosomal): Acp2<nax>/Acp2<nax> PMID:15503243
- Gjc2 (gap junction protein, gamma 2): Gjc2<tm1(EGFP)Kwi>/Gjc2<tm1(EGFP)Kwi> PMID:21750683; Gjc2<tm2.1Kwi>/Gjc2<tm2.1Kwi> PMID:21750683; Gjc2<tm2.1Kwi>/Gjc2<+> PMID:21750683
- Lmnb2 (lamin B2): Lmnb2<tm1Ccof>/Lmnb2<tm1Ccof> PMID:20145110
- Pax5 (paired box 5): Pax5<tm1Mbu>/Pax5<+> PMID:8790871; Pax5<tm1Mbu>/Pax5<tm1Mbu> PMID:8790871
- mea (meander tail): mea/mea PMID:2349228; mea/mea PMID:8292822
- b2b2738Clo: b2b2738Clo/b2b2738Clo
- Ncam1 (neural cell adhesion molecule 1): Ncam1<tm1Mag>/Ncam1<tm1Mag> PMID:8274281
- Map1b (microtubule-associated protein 1B): Map1b<Gt(IRESBetageo)2Pgr>/Map1b<Gt(IRESBetageo)2Pgr> PMID:11085878; Map1b<tm1Rak>/Map1b<+> PMID:8577753
- L1cam (L1 cell adhesion molecule): L1cam<tm1Sor>/Y PMID:9580664
- Hspa5 (heat shock protein family A (Hsp70) member 5): Hspa5<baffled>/Hspa5<baffled> PMID:22821687
- Unc5c (unc-5 netrin receptor C): Unc5c<rcm>/Unc5c<rcm> PMID:9550145
- Lpin2 (lipin 2): Lpin2<tm1Reue>/Lpin2<tm1Reue> PMID:22908270
- Fkbp8 (FK506 binding protein 8): Fkbp8<tm1Kei>/Fkbp8<tm1Kei> PMID:18459960
- Pelo (pelota mRNA surveillance and ribosome rescue factor): Pelo<tm1.1Slac>/Pelo<tm1.1Slac> PMID:33899734
- Lmx1b (LIM homeobox transcription factor 1 beta): Lmx1b<tm1Rjo>/Lmx1b<tm1Rjo> PMID:17166916
- Pfdn1 (prefoldin 1): Pfdn1<Gt(GTR1.3)1Rul>/Pfdn1<Gt(GTR1.3)1Rul> PMID:18566413
- Trappc9 (trafficking protein particle complex 9): Trappc9<em1Xyli>/Trappc9<em1Xyli> PMID:33208359
- Cep290 (centrosomal protein 290): Cep290<tm1.1Jgg>/Cep290<tm1.1Jgg> PMID:21623382
- Kcnj6 (potassium inwardly-rectifying channel, subfamily J, member 6): Kcnj6<wv>/Kcnj6<wv> PMID:2723742; Kcnj6<wv>/Kcnj6<+> PMID:8081012; Kcnj6<wv>/Kcnj6<+> PMID:2723742
- En1 (engrailed 1): En1<tm1(Otx2)Wrst>/En1<+> PMID:10490025; En1<tm1Alj>/En1<tm1Alj> PMID:7925010; En1<tm1(Wnt1)Wrst>/En1<+> PMID:15121182; 1 more
- Ireb2 (iron responsive element binding protein 2): Ireb2<tm1Roua>/Ireb2<tm1Roua> PMID:11175792
- Aff1 (AF4/FMR2 family, member 1): Aff1<Rob>/Aff1<+> PMID:12629167
- Clcn2 (chloride channel, voltage-sensitive 2): Clcn2<tm1Tjj>/Clcn2<tm1Tjj> PMID:17567819
- Cxcl12 (C-X-C motif chemokine ligand 12): Cxcl12<tm1Tng>/Cxcl12<tm1Tng> PMID:9689100
- Dab1 (disabled 1): Dab1<tm5Cpr>/Dab1<tm5Cpr> PMID:18981215; Dab1<tm6Cpr>/Dab1<tm6Cpr> PMID:18981215
- Rora (RAR-related orphan receptor alpha): Rora<sg>/Rora<sg> PMID:13912552; Rora<tmgc26>/Rora<tmgc26>; Rora<sg>/Rora<sg> PMID:6960362; 2 more
- Suz12 (SUZ12 polycomb repressive complex 2 subunit): Suz12<tm1Xmir>/Suz12<+> PMID:19535498
- Ebf2 (early B cell factor 2): Ebf2<tm1Ggc>/Ebf2<tm1Ggc> PMID:12466206; Ebf2<tm1.1Ggc>/Ebf2<tm1.1Ggc> PMID:16774995
- Prnp (prion protein): Prnp<tm2.1Cwe>/Prnp<tm2.1Cwe> PMID:11179214; Prnp<tm1Cwe>/Prnp<tm2.1Cwe> PMID:11179214
- Astn1 (astrotactin 1): Astn1<tm1Hatn>/Astn1<tm1Hatn> PMID:11861479
- Opa1 (OPA1, mitochondrial dynamin like GTPase): Opa1<tm1.1Geno>/Opa1<+> PMID:23250881
- Fzd4 (frizzled class receptor 4): Fzd4<tm1Nat>/Fzd4<tm1Nat> PMID:15035989; Fzd4<tm1Nat>/Fzd4<tm1Nat> PMID:19837032
- Grid2 (glutamate receptor, ionotropic, delta 2): Grid2<tm1Mim>/Grid2<tm1Mim> PMID:11739579
- Foxb1 (forkhead box B1): Foxb1<tm1Pgr>/Foxb1<tm1Pgr> PMID:9409663
- Nr1d1 (nuclear receptor subfamily 1, group D, member 1): Nr1d1<tm1Ven>/Nr1d1<tm1Ven> PMID:10704394
- Cacna1a (calcium channel, voltage-dependent, P/Q type, alpha 1A subunit): Cacna1a<tg-rol>/Cacna1a<tg-rol> PMID:12023053
- tmgc4: tmgc4/tmgc4
- Ncoa1 (nuclear receptor coactivator 1): Ncoa1<tm1Bwo>/Ncoa1<tm1Bwo> PMID:12514218
- Slc12a6 (solute carrier family 12, member 6): Slc12a6<tm1Tjj>/Slc12a6<tm1Tjj> PMID:14532115
- Reln (reelin): Reln<rl>/Reln<rl> PMID:7127145
- Foxi1 (forkhead box I1): Foxi1<tm1Sven>/Foxi1<tm1Sven> PMID:12642503
- Edaradd (EDAR associated via death domain): Edaradd<cr>/Edaradd<cr> PMID:896803
- Kif2a (kinesin family member 2A): Kif2a<tm1Noh>/Kif2a<tm1Noh> PMID:12887924
- Lrp6 (low density lipoprotein receptor-related protein 6): Lrp6<Gt(Ex187)Byg>/Lrp6<Gt(Ex187)Byg> PMID:11029008
- nd (nodding): nd/nd
- ag (agitans): ag/ag PMID:13263446
- Atp2b2 (ATPase, Ca++ transporting, plasma membrane 2): Atp2b2<tm1Ges>/Atp2b2<tm1Ges> PMID:9668038
- Plp1 (proteolipid protein (myelin) 1): Plp1<tm1.1Gow>/Y PMID:10818135
- Psap (prosaposin): Psap<tm2Suz>/Psap<tm2Suz> PMID:11371512
- Pomgnt1 (protein O-linked mannose beta 1,2-N-acetylglucosaminyltransferase): Pomgnt1<Gt(OST179231)Lex>/Pomgnt1<Gt(OST179231)Lex> PMID:16458488
- Slc9a6 (solute carrier family 9 (sodium/hydrogen exchanger), member 6): Slc9a6<tm1Dgen>/Y PMID:29349289
- Skor2 (SKI family transcriptional corepressor 2): Skor2<Tn(sb-Tyr)1799B.CA7BOve>/Skor2<Tn(sb-Tyr)1799B.CA7BOve>
- Stub1 (STIP1 homology and U-Box containing protein 1): Stub1<tm1Cpat>/Stub1<tm1Cpat> PMID:24113144
- Ugt1a2 (UDP glucuronosyltransferase 1 family, polypeptide A2): Ugt1<tm1.1Afmu>/Ugt1<tm1.1Afmu> PMID:22094718; Ugt1<tm1.1Afmu>/Ugt1<tm1.1Afmu> PMID:25062689
- Rnu2-8: Rnu2-8<nmf291>/Rnu2-8<nmf291>
- Neurod1 (neurogenic differentiation 1): Neurod1<tm1Mjts>/Neurod1<tm1Mjts> PMID:10639171; Neurod1<tm1.1(Atoh7)Whk>/Neurod1<tm1.1(Atoh7)Whk> PMID:23293286
- Cxcr4 (C-X-C motif chemokine receptor 4): Cxcr4<tm1Qma>/Cxcr4<tm1Qma> PMID:9689100; Cxcr4<tm1Yzo>/Cxcr4<tm1Yzo> PMID:9634238
- Atrn (attractin): Atrn<mg-6J>/Atrn<mg-6J> PMID:11444801
- Nefl (neurofilament, light polypeptide): Nefl<tm2.1Liem>/Nefl<+> PMID:25552649
- Aga (aspartylglucosaminidase): Aga<tm1Vk>/Aga<tm1Vk> PMID:9777961
- Plxnb2 (plexin B2): Plxnb2<tm1Matl>/Plxnb2<tm1Matl> PMID:17409257
- Megf10 (multiple EGF-like-domains 10): Megf10<tm1(KOMP)Vlcg>/Megf10<tm1(KOMP)Vlcg> PMID:27170117; Megf10<tm1(KOMP)Vlcg>/Megf10<+> PMID:27170117
- Fa2h (fatty acid 2-hydroxylase): Fa2h<tm1.1Hama>/Fa2h<tm1.1Hama> PMID:21491498
- Vldlr (very low density lipoprotein receptor): Vldlr<tm1Her>/Vldlr<tm1Her> PMID:10380922
- Lmx1a (LIM homeobox transcription factor 1 alpha): Lmx1a<dr-J>/Lmx1a<dr-J> PMID:1638738
- Mlc1 (megalencephalic leukoencephalopathy with subcortical cysts 1 homolog (human)): Mlc1<tm1(tetO)Kftnk>/Mlc1<tm1(tetO)Kftnk> PMID:27748972
- En2 (engrailed 2): En2<tm1Alj>/En2<tm1Alj> PMID:7909289; En2<tm2Alj>/En2<tm2Alj> PMID:17537797
- Cmya5 (cardiomyopathy associated 5): Cmya5<tm1Cap>/Cmya5<tm1Cap> PMID:34037836
- Pex11b (peroxisomal biogenesis factor 11 beta): Pex11b<tm1Sjg>/Pex11b<+> PMID:21954064; Pex11b<tm1Sjg>/Pex11b<tm1Sjg> PMID:21954064
- Myo5a (myosin VA): Myo5a<d-n>/Myo5a<d-n> PMID:21508232
- Ccnd2 (cyclin D2): Ccnd2<tm1Wbg>/Ccnd2<tm1Wbg> PMID:10101126
- Gli3 (GLI-Kruppel family member GLI3): Gli3<Xt>/Gli3<Xt> PMID:18480159; Gli3<Xt>/Gli3<Xt> PMID:6049666; Gli3<tm1.1Alj>/Gli3<tm1.1Alj> PMID:18480159; 1 more
- Odad3 (outer dynein arm docking complex subunit 3): Odad3<tm1b(EUCOMM)Hmgu>/Odad3<tm1b(EUCOMM)Hmgu> PMID:31383820
- Zfp521 (zinc finger protein 521): Zfp521<tm1Nohk>/Zfp521<tm1Nohk> PMID:24676388
- nmf418: nmf418/nmf418
- Ak7 (adenylate kinase 7): Ak7<Tg(tetO-Hmox1)67Sami>/Ak7<Tg(tetO-Hmox1)67Sami> PMID:18776131
- Ccdc85c (coiled-coil domain containing 85C): Ccdc85c<hhy>/Ccdc85c<hhy> PMID:15283996
- Vac14 (Vac14 homolog (S. cerevisiae)): Vac14<Gt(RRP155)Byg>/Vac14<Gt(RRP155)Byg> PMID:17956977
- Olig1 (oligodendrocyte transcription factor 1): Olig1<tm1(cre)Rth>/Olig1<tm1(cre)Rth> PMID:24507192
- Jakmip1 (janus kinase and microtubule interacting protein 1): Jakmip1<tm1(KOMP)Vlcg>/Jakmip1<tm1(KOMP)Vlcg> PMID:26627310
- fm (foam cell reticulosis): fm/fm PMID:4360771
- Foxp2 (forkhead box P2): Foxp2<tm1Momo>/Foxp2<tm1Momo> PMID:18287060
- Cit (citron): Cit<tm1Fdc>/Cit<tm1Fdc> PMID:11086988
- Atxn7 (ataxin 7): Atxn7<tm1Hzo>/Atxn7<+> PMID:12575948
- Pax6 (paired box 6): Pax6<Sey-Neu>/Pax6<Sey-Neu> PMID:16289327; Pax6<Sey>/Pax6<Sey> PMID:16289327
- Pex2 (peroxisomal biogenesis factor 2): Pex2<tm1Plf>/Pex2<tm1Plf> PMID:12746876
- Cdk5r1 (cyclin dependent kinase 5, regulatory subunit 1): Cdk5r1<tm1Ivi>/Cdk5r1<tm1Ivi> PMID:14627648
- Arhgef2 (Rho/Rac guanine nucleotide exchange factor 2): Arhgef2<Gt(IST13976A8)Tigm>/Arhgef2<Gt(IST13976A8)Tigm> PMID:28453519
- Vim (vimentin): Vim<tm1Cba>/Vim<tm1Cba> PMID:9888296
- Myh10 (myosin, heavy polypeptide 10, non-muscle): Myh10<tm3Rsad>/Myh10<tm3Rsad> PMID:15034141
- Cplane1 (ciliogenesis and planar polarity effector 1): Cplane1<b2b012Clo>/Cplane1<b2b012Clo> PMID:25877302
- Lynx1 (Ly6/neurotoxin 1): Lynx1<tm1Htz>/Lynx1<tm1Htz> PMID:16950157
- Tubb4a (tubulin, beta 4A class IVA): Tubb4a<Jit>/Tubb4a<Jit> PMID:35171680

Further genes annotated to more specific terms (279):
Aars1, Abcd2, Abl1, Acbd5, Acer3, Adamts4, Adgrg1, Afg3l2, Agtpbp1, Ahi1, Aifm1, Akap12, Akt3, Als2, Ank1, Ank3, Ankfy1, Ap4b1, Ap5z1, Apc2, Arcn1, Arfgef1, Arsa, Arsg, Ass1,
Atf2, Atg4b, Atm, Atoh1, Atp1b2, Atp6v0a1, Atp7a, Atxn1, Atxn2, Atxn3, B4galt2, baln3, Bcl2l2, Bdnf, bella, Bex3, Bicd2, Bmi1, Btbd9, BY367451, Cacna1g, Camk4, Canx, Casp3, Cbll,
Cbln1, Cbln1os, Ccr10, Cdk5, Cdkn2c, Cend1, Cep55, Cers1, Cers2, Chd7, Chmp1a, Chp1, Clcc1, Clcn7, Clec16a, Cln3, Clp1, Cntnap1, Coq8a, Cp, Crybb2, Ctnnb1, Cul3, Dab2ip, Dgkg,
Disc1, Dnah5, Dner, Dnm1, Dock3, Dpysl5, Dscam, Eef1a2, Efcab3, Egfr, Eif2b4, Eif2b5, Eif4h, Elp2, Enho, Epm2a, Erbb3, Fbxo41, Fgf17, Fgf8, Fgfr1, Fign, Fkrp, Fmr1, Foxc1,
Frs2, Fubp1, Fuca1, Gabrb3, Galt, Gas1, Gli2, Glrb, Gm2a, Gmppa, Gnas, Gnpat, Gnptab, Golga2, Gpr37l1, Grin2c, Herc1, Herc2, Hexb, Hgs, Hgsnat, Hivep2, hpc, Hsd17b4, Htra2,
Htt, Hydin, Idua, Il1rapl1, Immt, Inpp4a, Inpp5a, Ip6k3, Jam3, Khdrbs1, Khdrbs2, Kif14, Kl, Klhl1, Kndc1, Krt1, Lgi1, Lrp2, Lrp8, Lyst, Manba, Map1a, Map2, Mapk8ip2, Marveld1,
Mast1, Matcap1, Matr3, Mbp, Met, Micu1, Mid1, Mks1, Morc2a, Msx2, Mtcl1, Mthfr, Naglu, Napa, Ndufa1, Ndufs4, Neurod2, Neurod4, Neurog2, Nfia, Nfib, nmf63, Npas3, Npc1, Npc2,
nr, Nrcam, Ntrk2, Otx1, Pafah1b1, Pax2, Pds5a, Pdyn, Pdzd8, Pfdn5, Phgdh, Phyh, Phyhipl, Pi4k2a, Pianp, Pikfyve, Plaa, Plcb4, Plxna2, Pnkp, pogo, Pole4, Polr3gl, Pou1f1, Ppt1,
Ppt2, pr, Prex2, Prkcg, Prmt8, Ptch1, Pten, Ptf1a, Pvalb, Qki, Rb1, Rmdn3, Robo2, Rogdi, Rpgrip1l, Rpl27a, Rreb1, Sacs, Scn8a, Sema4c, Serpine2, Sgce, Shank2, Shank3, Shh,
Sil1, Slc1a3, Slc25a46, Slc9a1, Smpd1, Sorcs2, Sp8, Sparcl1, Spg11, Sptbn2, Sptssb, Srrm3, Ss18l1, st, Stard9, Stk38l, stu, Sumf1, Sun1, Susd4, Svbp, Taco1, Tbata, Tdp1, Thap1,
Thra, Thrb, tip, Tmem161b, Tmem176b, Tmem67, tmgc32, Tnik, Tor1a, Tpp1, Trim2, Trp53, Trpc3, Tubb2b, Tubg1, Ube3a, Ube4b, Ugt8a, Usp14, Wdr45, Wdr81, Wnt1, Wwox, Zbtb18, Zfp212,
Zfyve26, Zic1, Zic3, Zic4

Identifier: MP:0000849
Parent terms: is a abnormal metencephalon morphology
Child terms with annotated genes: absent cerebellum (12); small cerebellum (125); abnormal cerebellum development (104); abnormal cerebellar cortex morphology (302); enlarged cerebellum (4); abnormal cerebellum white matter morphology (13); abnormal cerebellum deep nucleus morphology (11)
